GO term: regulation of nucleotide-excision repair
Species: Bos taurus
Database: Gene Ontology annotations
Description: Any process that modulates the frequency, rate or extent of nucleotide-excision repair.
Identifier: GO:2000819
Synonyms: regulation of NER; regulation of pyrimidine-dimer repair, DNA damage excision
Parent terms: is a regulation of DNA repair
Regulates: regulates nucleotide-excision repair
Aspect: biological process
Evidence codes: IEA electronic annotation

Genes annotated directly (2):
- EP300 (E1A binding protein p300): involved in, IEA
- CREBBP (CREB binding protein): involved in, IEA
